# Epithelial Cyst

Organism: Homo sapiens
Source: Harmonizome dataset DisGeNET Gene-Phenotype Associations
Set type: phenotype
Association: gene-phenotype associations curated from genetic association studies
Measurement: genetic association by data aggregation from genome-wide association and other genetic association studies

Genes (34):
- POSTN (periostin)
- BRAF (B-Raf proto-oncogene, serine/threonine kinase)
- REN (renin)
- IL1B (interleukin 1 beta)
- ZIC2 (Zic family zinc finger 2)
- BCCIP (BRCA2 and CDKN1A interacting protein)
- CASP14 (caspase 14)
- IL1A (interleukin 1 alpha)
- CTNND1 (catenin delta 1)
- PTGS2 (prostaglandin-endoperoxide synthase 2)
- APC (APC regulator of Wnt signaling pathway)
- KRT6A (keratin 6A)
- KRT17 (keratin 17)
- PKD2 (polycystin 2, transient receptor potential cation channel)
- ANTXR1 (ANTXR cell adhesion molecule 1)
- TP53 (tumor protein p53)
- PKD1 (polycystin 1, transient receptor potential channel interacting)
- MTOR (mechanistic target of rapamycin kinase)
- CDH1 (cadherin 1)
- ADAM10 (ADAM metallopeptidase domain 10)
- SDC1 (syndecan 1)
- HMCN1 (hemicentin 1)
- MT-CO2 (mitochondrially encoded cytochrome c oxidase II)
- FRK (fyn related Src family tyrosine kinase)
- NR5A1 (nuclear receptor subfamily 5 group A member 1)
- MYC (MYC proto-oncogene, bHLH transcription factor)
- MUC2 (mucin 2, oligomeric mucus/gel-forming)
- KRT16 (keratin 16)
- KRT6B (keratin 6B)
- KRT5 (keratin 5)
- PTCH1 (patched 1)
- PLXNA2 (plexin A2)
- VDR (vitamin D receptor)
- PLA2G4A (phospholipase A2 group IVA)

Link: https://www.disgenet.org/browser/0/1/0/C0014511
